Organism: Homo sapiens
Source: Harmonizome dataset PFOCR Pathway Figure Associations 2023
Set type: pathway

Genes (8):
FLCN, FNIP2, TSC2, PIR, PTEN, BAD, FNIP1, TSC1

Gene set: PMC3164770__F5
FLCN pathway (Pathway Figure Optical Character Recognition, )
Study: PMC3164770
Link: https://pfocr.wikipathways.org/figures/PMC3164770__F5.html
